autosomal recessive hyper-IgE syndrome 3 with recurrent infections
Mus musculus, Alliance of Genome Resources disease annotations

A hyper IgE syndrome that has material basis in homozygous mutation in the ZNF341 gene on chromosome 20q11.

Identifier: DOID:0080595
Synonyms: HIES3; hyper IgE recurrent infection syndrome 3; hyper-IgE recurrent infection syndrome 3, autosomal recessive; ZNF341-RELATED CONDITION; ZNF341-RELATED DISORDERS
Parent terms: is a autosomal recessive disease; is a hyper IgE syndrome
Evidence codes: IEA electronic annotation

Associated genes (1):
- Zfp341 (zinc finger protein 341): implicated via orthology, IEA based on ZNF341 (Hsa)
